Gene set: MLNR
Species: Homo sapiens
Database: Harmonizome dataset Pathway Commons Protein-Protein Interactions
Description: motilin receptor. Motilin is a 22 amino acid peptide hormone expressed throughout the gastrointestinal (GI) tract. The protein encoded by this gene is a motilin receptor which is a member of the G-protein coupled receptor 1 family. This member is a multi-pass transmembrane protein, and is an important therapeutic target for the treatment of hypomotility disorders. [provided by RefSeq, Aug 2011] (NCBI Entrez Gene Database, 2862)
Link: http://www.ncbi.nlm.nih.gov/gene/2862
Set type: interacting protein
Association: protein-protein associations from low-throughput or high-throughput protein-protein interaction data
Measurement: association by data aggregation

Genes (4):
GHRHR, GHRL, GPRASP1, MLN
